Phenotype: Asymmetry of the thorax
Species: Homo sapiens
Database: Human Phenotype Ontology gene annotations
Description: Lack of symmetry between the left and right halves of the thorax.
Identifier: HP:0001555
Synonyms: Asymmetric chest
Parent terms: is a Abnormal rib cage morphology

Genes with this phenotype in their diseases (12):
- AKT1 (AKT serine/threonine kinase 1): Proteus syndrome (ORPHA:744, very frequent)
- AMER1 (APC membrane recruitment protein 1): Osteopathia striata-cranial sclerosis syndrome (ORPHA:2780, occasional)
- ANTXR1 (ANTXR cell adhesion molecule 1): GAPO syndrome (ORPHA:2067, occasional)
- CDC42BPB (CDC42 binding protein kinase beta): Chilton-Okur-Chung neurodevelopmental syndrome (OMIM:619841, 1/14)
- CTNNB1 (catenin beta 1): Osteopathia striata-cranial sclerosis syndrome (ORPHA:2780, occasional)
- H19 (H19 imprinted maternally expressed transcript): Isolated hemihyperplasia (ORPHA:2128, very frequent)
- HERC1 (HECT and RLD domain containing E3 ubiquitin protein ligase family member 1): Megalencephaly-severe kyphoscoliosis-overgrowth syndrome (ORPHA:457359, occasional)
- IGF2 (insulin like growth factor 2): Isolated hemihyperplasia (ORPHA:2128, very frequent)
- KCNQ1OT1 (KCNQ1 opposite strand/antisense transcript 1): Isolated hemihyperplasia (ORPHA:2128, very frequent)
- MESD (mesoderm development LRP chaperone): osteogenesis imperfecta, type 20 (OMIM:618644, 1/5)
- RMRP (RNA component of mitochondrial RNA processing endoribonuclease): cartilage-hair hypoplasia (OMIM:250250, 5/84)
- RNU4-2 (RNA, U4 small nuclear 2): neurodevelopmental disorder with hypotonia, brain anomalies, distinctive facies, and absent language (OMIM:620851, 2/11)
